Organism: Homo sapiens
Source: Enrichr library Rummagene transcription factors
Set type: gene sets mined from supplementary tables of open-access papers
Resource: https://rummagene.com/

Genes (19):
- KLRC1 (killer cell lectin like receptor C1)
- CD14 (CD14 molecule)
- CR1L (complement C3b/C4b receptor 1 like)
- KLRB1 (killer cell lectin like receptor B1)
- PDGFD (platelet derived growth factor D)
- KLRC4 (killer cell lectin like receptor C4)
- SLC11A1 (solute carrier family 11 member 1)
- TLR2 (toll like receptor 2)
- FPR1 (formyl peptide receptor 1)
- C3AR1 (complement C3a receptor 1)
- TGFBR3 (transforming growth factor beta receptor 3)
- BCL6 (BCL6 transcription repressor)
- KLRD1 (killer cell lectin like receptor D1)
- CR1 (complement C3b/C4b receptor 1 (Knops blood group))
- CCR1 (C-C motif chemokine receptor 1)
- CLEC4D (C-type lectin domain family 4 member D)
- SGK1 (serum/glucocorticoid regulated kinase 1)
- ADAP2 (ArfGAP with dual PH domains 2)
- MAFB (MAF bZIP transcription factor B)

Gene list: PMC7285786-12967 2020 Article 2400.nxml--MI Signature MITF
Study: PMC7285786
